Phenotype: Abnormal cell morphology
Species: Homo sapiens
Database: Human Phenotype Ontology gene annotations
Description: Any anomaly of cell structure.
Identifier: HP:0025461
Parent terms: is a Abnormal cellular phenotype
Child terms with annotated genes: Abnormal oocyte morphology (17); Abnormal cardiomyocyte morphology (18); Abnormal chromosome morphology (14); Abnormal peroxisomal morphology (1); Pathological inclusion body (44)

Genes with this phenotype in their diseases (6):
- TYMP (thymidine phosphorylase): Mitochondrial neurogastrointestinal encephalomyopathy (ORPHA:298, occasional)
- ATXN2 (ataxin 2): Spinocerebellar ataxia type 2 (ORPHA:98756, frequent)
- RRM2B (ribonucleotide reductase regulatory TP53 inducible subunit M2B): Mitochondrial neurogastrointestinal encephalomyopathy (ORPHA:298, occasional)
- ZFTA (zinc finger translocation associated): Ependymoma (ORPHA:251636, frequent)
- LIG3 (DNA ligase 3): Mitochondrial neurogastrointestinal encephalomyopathy (ORPHA:298, occasional)
- POLG (DNA polymerase gamma, catalytic subunit): Mitochondrial neurogastrointestinal encephalomyopathy (ORPHA:298, occasional)

Further genes annotated to more specific terms (92):
- TPM2 (tropomyosin 2)
- NEB (nebulin)
- GMPPB (GDP-mannose pyrophosphorylase B)
- FLNC (filamin C)
- TNNT1 (troponin T1, slow skeletal type)
- KLHL41 (kelch like family member 41)
- PATL2 (PAT1 homolog 2)
- TLE6 (TLE family member 6, subcortical maternal complex member)
- MYPN (myopalladin)
- KLHL40 (kelch like family member 40)
- CASQ1 (calsequestrin 1)
- NEFL (neurofilament light chain)
- ACTC1 (actin alpha cardiac muscle 1)
- TINF2 (TERF1 interacting nuclear factor 2)
- PYROXD1 (pyridine nucleotide-disulphide oxidoreductase domain 1)
- ALPK3 (alpha kinase 3)
- CACNA1S (calcium voltage-gated channel subunit alpha1 S)
- TNNT2 (troponin T2, cardiac type)
- PNPLA2 (patatin like domain 2, triacylglycerol lipase)
- ZP2 (zona pellucida glycoprotein 2)
- EMD (emerin)
- DSP (desmoplakin)
- GYG1 (glycogenin 1)
- TP53 (tumor protein p53)
- ACD (ACD shelterin complex subunit and telomerase recruitment factor)
- HNRNPA1 (heterogeneous nuclear ribonucleoprotein A1)
- MYOT (myotilin)
- GFPT1 (glutamine--fructose-6-phosphate transaminase 1)
- MYH2 (myosin heavy chain 2)
- ZCCHC8 (zinc finger CCHC-type containing 8)
- MB (myoglobin)
- ZP1 (zona pellucida glycoprotein 1)
- COA5 (cytochrome c oxidase assembly factor 5)
- DPAGT1 (dolichyl-phosphate N-acetylglucosaminephosphotransferase 1)
- KY (kyphoscoliosis peptidase)
- RPL3L (ribosomal protein L3 like)
- VCL (vinculin)
- MYO18B (myosin XVIIIB)
- NLRP2 (NLR family pyrin domain containing 2)
- NLRP5 (NLR family pyrin domain containing 5)
- FHL1 (four and a half LIM domains 1)
- MOS (MOS proto-oncogene, serine/threonine kinase)
- WEE2 (WEE2 oocyte meiosis inhibiting kinase)
- PABPN1 (poly(A) binding protein nuclear 1)
- SMPX (small muscle protein X-linked)
- TERT (telomerase reverse transcriptase)
- NOP10 (NOP10 ribonucleoprotein)
- PADI6 (peptidyl arginine deiminase 6)
- COX11 (cytochrome c oxidase copper chaperone COX11)
- ZFP36L2 (ZFP36 like 2 zinc finger CCCH-type)
- ACTN2 (actinin alpha 2)
- TPM3 (tropomyosin 3)
- RYR3 (ryanodine receptor 3)
- NLRP7 (NLR family pyrin domain containing 7)
- STIM1 (stromal interaction molecule 1)
- PGAM2 (phosphoglycerate mutase 2)
- KBTBD13 (kelch repeat and BTB domain containing 13)
- GYS1 (glycogen synthase 1)
- TNNI3 (troponin I3, cardiac type)
- GNE (glucosamine (UDP-N-acetyl)-2-epimerase/N-acetylmannosamine kinase)
- PARN (poly(A)-specific ribonuclease)
- CDC20 (cell division cycle 20)
- KPNA7 (karyopherin subunit alpha 7)
- FBXO43 (F-box protein 43)
- ALG14 (ALG14 UDP-N-acetylglucosaminyltransferase subunit)
- UNC45B (unc-45 myosin chaperone B)
- PANX1 (pannexin 1)
- ACTA1 (actin alpha 1, skeletal muscle)
- NDUFB3 (NADH:ubiquinone oxidoreductase subunit B3)
- RTEL1 (regulator of telomere elongation helicase 1)
- NHEJ1 (non-homologous end joining factor 1)
- WRAP53 (WD repeat containing antisense to TP53)
- LMOD2 (leiomodin 2)
- TYMS (thymidylate synthetase)
- MYH7 (myosin heavy chain 7)
- NOTCH2NLC (notch 2 N-terminal like C)
- ORAI1 (ORAI calcium release-activated calcium modulator 1)
- KLHL24 (kelch like family member 24)
- RPA1 (replication protein A1)
- ADSS1 (adenylosuccinate synthase 1)
- RFC4 (replication factor C subunit 4)
- MDM4 (MDM4 regulator of p53)
- RYR1 (ryanodine receptor 1)
- TUBB8 (tubulin beta 8 class VIII)
- CRYAB (crystallin alpha B)
- DOLK (dolichol kinase)
- ALG2 (ALG2 alpha-1,3/1,6-mannosyltransferase)
- POT1 (protection of telomeres 1)
- LMOD3 (leiomodin 3)
- CFL2 (cofilin 2)
- PEX6 (peroxisomal biogenesis factor 6)
- CHEK1 (checkpoint kinase 1)
